Organism: Danio rerio
Source: Gene Ontology annotations
Aspect: biological process
Evidence codes: IMP mutant phenotype

Genes annotated directly (1):
- hoxb1b (homeobox B1b): acts upstream of or within, IMP PMID:24902847

GO term: rhombomere 4 formation
The process that gives rise to rhombomere 4. This process pertains to the initial formation of a structure from unspecified parts. Rhombomeres are transverse segments of the developing rhombencephalon. Rhombomeres are lineage restricted, express different genes from one another, and adopt different developmental fates. Rhombomeres are numbered in anterior to posterior order.
Identifier: GO:0021663
Parent terms: is a rhombomere formation; part of rhombomere 4 morphogenesis
